abolished MCM complex binding
Schizosaccharomyces pombe, PomBase single-locus phenotype annotations

A molecular function phenotype in which MCM complex binding by a gene product (usually a protein) in a mutant does not occur. The affected gene product may be encoded by the mutated gene, or by a different gene.

Identifier: FYPO:0005234
Synonyms: MCM complex binding abolished
Parent terms: is a abolished protein-protein interaction; is a abnormal protein complex binding

Genes whose perturbation gives this phenotype (1):
- cdc23 (MCM-associated protein Mcm10): cdc23-CD4 (partial_amino_acid_deletion, Not assayed or wild type, Western blot assay) PMID:12604790; cdc23-ND3 (partial_amino_acid_deletion, Not assayed or wild type, Western blot assay) PMID:12604790; cdc23-CD3 (partial_amino_acid_deletion, Not assayed or wild type, Western blot assay) PMID:12604790; 4 more
